Curated Gene Ontology annotations of one organism
Evidence codes: IDA direct assay

carbohydrate binding (molecular function, GO:0030246)
- P81637 (Lectin alpha chain): enables, IDA PMID:10082964

Organism: Dioclea guianensis
